Disease: autosomal recessive limb-girdle muscular dystrophy type 2P
Species: Mus musculus
Database: Alliance of Genome Resources disease annotations
Description: An autosomal recessive limb-girdle muscular dystrophy that has material basis in homozygous mutation in the gene encoding alpha-dystroglycan (DAG1) on chromosome 3p21.
Identifier: DOID:0110293
Synonyms: LGMD2P; MDDGC9; muscular dystrophy-dystroglycanopathy (limb-girdle) type C9; MUSCULAR DYSTROPHY-DYSTROGLYCANOPATHY, LIMB-GIRDLE, DAG1-RELATED; muscular dystrophy, limb-girdle, type 2P
Parent terms: is a autosomal recessive limb-girdle muscular dystrophy; is a muscular dystrophy-dystroglycanopathy; is a intellectual disability
Evidence codes: IEA electronic annotation; TAS traceable author statement

Associated genes (1):
- Dag1 (dystroglycan 1): implicated via orthology, IEA based on DAG1 (Hsa) | implicated, TAS (Dag1<tm4.1Kcam>) PMID:21388311
